# hindlimb bone

Organism: Mus musculus
Source: Alliance of Genome Resources curated wild-type expression
Aspect: anatomical structure
Further genes annotated only to more specific terms: 1141

Genes expressed here (6):
- Cdh2 (cadherin 2): (TS23, immunohistochemistry) PMID:9240562
- Id3 (inhibitor of DNA binding 3): (TS25, RNA in situ) PMID:7547505
- Mmp14 (matrix metallopeptidase 14 (membrane-inserted)): (TS27, northern) PMID:8743942
- Mmp2 (matrix metallopeptidase 2): (TS27, northern) PMID:8743942
- Nrp2 (neuropilin 2): (TS23, RNA in situ) PMID:9331348
- Timp2 (tissue inhibitor of metalloproteinase 2): (TS27, northern) PMID:8743942

Identifier: EMAPA:35934
Parent terms: is a limb bone; part of hindlimb
Child terms with annotated genes: foot bone (250); lower leg bone (455); patella (1); upper leg bone (949); leg bone (3)
